# glycine catabolic process (GO:0006546)

Organism: Homo sapiens
Source: miEAA, GO Annotations indirect mature

microRNAs (3):
hsa-miR-335-5p, hsa-miR-421, hsa-miR-423-3p
